# CDP phosphatase activity

Organism: Drosophila melanogaster
Source: Gene Ontology annotations
Aspect: molecular function
Evidence codes: IEA electronic annotation

Catalysis of the reaction: CDP + H2O = CMP + phosphate.

Genes annotated directly (1):
- NTPase (NTPase): enables, IEA

Identifier: GO:0036384
Synonyms: CDPase activity; cytidine diphosphatase activity; cytidine-diphosphatase activity
Parent terms: is a nucleoside diphosphate phosphatase activity
